Organism: Homo sapiens
Source: ChEA3 tissue library, breast
Content: genes co-expressed with the factor in samples of this tissue

Co-expressed genes (300):
OMP, RP5-1012F16.2, CCL7, FUCA1, RP11-303G3.10, KRTAP10-11, SLC11A1, RP11-331G2.6, AF238380.8, ADAMDEC1, SEMA6B, RP11-404F10.5, C1QC, RP11-520P18.1, VSIG4, AC114755.5, IGHVII-30-43, GDF15, RP5-1004I9.2, SLC25A39P2, SLAMF8, CD14, CBX1P3, ORC6, PTGR1,
FER1L4, UTP11, CXCL5, OR8I1P, C1QB, RBMX2P5, RP11-571E6.1, RP11-203F10.1, FTH1, COPS7B, LAMC3, SPI1, METTL21A, RP11-90P5.1, CD163, ACP5, OR52J3, MMP9, DENND3, SLC38A9, PLIN2, RAB29, ADAMTS4, KB-1183D5.16, GATD1,
PTPN1, APOE, MARCO, OPHN1, RP11-366N18.2, LAIR1, SEPHS1P6, CEND1P1, RP11-291O7.1, CD68, IFI30, CYGB, FUT8, ZDHHC24, RPL23AP62, FTL, LBP, CEBPB, ITGAX, THBD, ATP5MC1P8, ARMC10, MTND4P12, RPS2P46, SLCO2B1,
RP11-116B19.2, MARK2P12, KCNE4, VENTXP7, RP11-230C9.1, RP11-1113C11.2, CLEC5A, CTSL, CCPG1, ZNF556, RP11-192H23.4, ADAMTS2, METTL2B, TIMP1, LEPROTL1, CA5A, GABPB2, COL4A2, ARAP1, NUAK2, IRF5, MMP19, DSTYK, FAM20C, RPL35AP18,
TAPBP, MRC1, CTSZ, MSR1, SBF2, RP11-153I24.5, STX16-NPEPL1, OR6S1, RIMS2, TMEM119, DPH1, SLC43A2, SNX27, SOCS5P2, EBPL, PLD3, SLC35E3, AC064853.3, RP11-289E15.1, AC112220.2, RP11-448N11.2, SLC9A4, LILRB4, RPS6KA5, ZNF554,
GEMIN6, ZNF703, LLPHP1, HMOX1, ZNF506, RP11-814E24.1, CCR1, ZKSCAN3, NID1, CYBA, C5AR2, SULT1C2, ALOX5, FGR, SLC7A7, EMILIN1, ST3GAL2, LRRC57, CPM, ZNF766, HNRNPRP2, SCARF1, C2CD3, RUNDC1, NPTX2,
GBGT1, AF228730.13, EGFL8, STAB1, MEDAG, CHST12, C15orf40, GPAT4, LTBR, IER5L, MTFMT, FEM1A, PLA2G7, SLC38A6, RENBP, HNRNPCP9, CIAO3, RP11-428G5.1, ABCC9, TBC1D32, PHC2, CDHR4, CSF2RBP1, CRISPLD2, OLAH,
STAR, TRIM16L, ZNF793, RASGRP3, COL4A1, PDGFRB, IRGQ, C1orf162, ITGB2, ELMOD1, CRX, GLUL, RBBP5, RP1-96H9.5, MYO1F, ALOX5AP, LIX1L, RP11-20B24.3, RASD1, PIK3C2B, CYP26B1, TMEM192, PRXL2C, MORC4, FTO,
CCDC142, TJAP1, HK3, RP11-480O10.2, GNPTG, ZNF445, OR5BS1, COLGALT1, ELOCP29, SMAD2, YIPF4, SPC25, RP11-75A9.1, ZBTB8A, SSH1, AC025335.1, ORAI2, RP11-344N17.12, POLR3KP2, RPL7P1, GPR26, SLC26A6, CARS1P1, MMP12, EIF4EBP1,
ABLIM2, LRRN2, TMEM176B, AP1M1, ABHD18, TRIM73, RP11-463C8.5, RP11-44M6.3, ANXA9, SP140L, TMEM204, KRT8P28, MAPKAPK5, RP11-241J12.1, COX4I1P1, CYBC1, CYCSP1, MORN3, TYMP, C5AR1, LIMK1, TLCD2, IGHG4, C8orf44, RP11-228O6.2,
MAN2B1, ACADVL, NQO2, ETFB, NCF2, TERF2, TMEM81, CD46, SDR42E2, CFLAR, INMT, ZNF383, GS1-388B5.6, XPNPEP3, ZNF8, CHEK2, HINFP, JAK3, ZNF317P1, LAMB1, KLHDC8A, KRTAP1-4, WDR31, ZNF844, CTD-2616J11.15,
SLC60A1, ZSCAN22, FAM221A, ZNF891, IGSF6, HERC2P8, FLCN, PPARD, SPG21, NANOG, RPL18AP17, SPNS1, SFI1, GOT1L1, TSSC2, SDHC, MOCS3, TSLIG3C, MTO1, RP11-52M17.1, NKAP, FOSL2, OSCAR, L2HGDH, MGAT4C

Transcription factor: SNAI1 (snail family transcriptional repressor 1)
